mitochondrial protein catabolic process
Canis lupus familiaris, Gene Ontology annotations

The chemical reactions and pathways resulting in the breakdown of a mitochondrial protein. This process is necessary to maintain the healthy state of mitochondria and is thought to occur via the induction of an intramitochondrial lysosome-like organelle that acts to eliminate the damaged oxidised mitochondrial proteins without destroying the mitochondrial structure.

Identifier: GO:0035694
Synonyms: catabolism of mitochondrial protein; degradation of damaged mitochondrial protein
Parent terms: is a protein catabolic process; part of mitochondrion organization
Aspect: biological process
Evidence codes: IBA biological aspect of ancestor; IEA electronic annotation

Genes annotated directly (1):
- SPATA18 (spermatogenesis associated 18): involved in, IEA; IBA

Genes annotated directly: involved in, IEA (4):
- AFG1L (AFG1 like ATPase)
- BNIP3 (BCL2 interacting protein 3)
- LONP1 (lon peptidase 1, mitochondrial)
- PISD (phosphatidylserine decarboxylase)
